# 6-days post-L4 adult hermaphrodite Ce

Organism: Caenorhabditis elegans
Source: WormBase development annotations

At 20 Centigrade: 6-7 days after L4-adult molt. 9-10 days after first cleavage.

Genes expressed at this stage (1):
- sod-3 (Superoxide dismutase): WBPaper00049424

Identifier: WBls:0000670
Parent terms: is a occurrent; is a C. elegans life stage occurring during adulthood; part of adult hermaphrodite Ce
